Organism: Mus musculus
Source: Alliance of Genome Resources disease annotations
Evidence codes: IEA electronic annotation; TAS traceable author statement

Associated genes (207):
- Abcb1a: marker via orthology, IEA based on ABCB1 (Hsa) | implicated via orthology, IEA based on ABCB1 (Hsa)
- Abcb1b: implicated via orthology, IEA based on ABCB1 (Hsa) | marker via orthology, IEA based on ABCB1 (Hsa)
- Abcg2: implicated via orthology, IEA based on ABCG2 (Hsa)
- Abcg3: implicated via orthology, IEA based on ABCG2 (Hsa)
- Adgrb1: marker via orthology, IEA based on ADGRB1 (Hsa)
- Afp: marker via orthology, IEA based on AFP (Hsa)
- Agtr1a: marker via orthology, IEA based on AGTR1 (Hsa)
- Agtr1b: marker via orthology, IEA based on AGTR1 (Hsa)
- Agtr2: marker via orthology, IEA based on AGTR2 (Hsa)
- Akt1: marker via orthology, IEA based on AKT1 (Hsa)
- Akt3: implicated via orthology, IEA based on AKT3 (Hsa)
- Alox12: marker via orthology, IEA based on ALOX12 (Hsa)
- Amacr: marker via orthology, IEA based on AMACR (Hsa)
- Ang: marker via orthology, IEA based on ANG (Hsa)
- Ang2: marker via orthology, IEA based on ANG (Hsa)
- Ang3: marker via orthology, IEA based on ANG (Hsa)
- Ang4: marker via orthology, IEA based on ANG (Hsa)
- Ang5: marker via orthology, IEA based on ANG (Hsa)
- Ang6: marker via orthology, IEA based on ANG (Hsa)
- Angpt1: marker via orthology, IEA based on ANGPT1 (Hsa)
- Anxa1: marker via orthology, IEA based on Anxa1 (Rno)
- Anxa2: marker via orthology, IEA based on Anxa2 (Rno)
- Apc: implicated via orthology, IEA based on APC (Hsa)
- Arnt: implicated via orthology, IEA based on ARNT (Hsa)
- Atp5mc2 (ATP synthase membrane subunit c locus 2): implicated via orthology, IEA based on ATP5MC2 (Hsa)
- Aurka: marker via orthology, IEA based on AURKA (Hsa)
- Bad: marker via orthology, IEA based on BAD (Hsa)
- Bak1: marker via orthology, IEA based on BAK1 (Hsa)
- Bcl2: marker via orthology, IEA based on BCL2 (Hsa) | implicated via orthology, IEA based on BCL2 (Hsa)
- Bcl2l1: marker via orthology, IEA based on BCL2L1 (Hsa)
- Bik: marker via orthology, IEA based on BIK (Hsa)
- Birc2: marker via orthology, IEA based on BIRC2 (Hsa)
- Birc3: marker via orthology, IEA based on BIRC3 (Hsa)
- Birc5: marker via orthology, IEA based on BIRC5 (Hsa)
- Bmp4: marker via orthology, IEA based on BMP4 (Hsa)
- Bmp6: marker via orthology, IEA based on BMP6 (Hsa)
- Bmp7: marker via orthology, IEA based on BMP7 (Hsa)
- Bsg: marker via orthology, IEA based on BSG (Hsa)
- Btg2: marker via orthology, IEA based on BTG2 (Hsa)
- C4a: implicated via orthology, IEA based on C4A (Hsa), C4B (Hsa)
- C4b: implicated via orthology, IEA based on C4A (Hsa), C4B (Hsa)
- Ca9: implicated via orthology, IEA based on CA9 (Hsa) | marker via orthology, IEA based on CA9 (Hsa)
- Cad: marker via orthology, IEA based on Cad (Rno)
- Casp3: marker via orthology, IEA based on CASP3 (Hsa)
- Cav1: marker via orthology, IEA based on CAV1 (Hsa)
- Ccnb1: marker via orthology, IEA based on CCNB1 (Hsa)
- Ccnd1: implicated via orthology, IEA based on CCND1 (Hsa)
- Ccnd3: marker via orthology, IEA based on CCND3 (Hsa)
- Ccne1: marker via orthology, IEA based on CCNE1 (Hsa)
- Cd44: marker via orthology, IEA based on CD44 (Hsa)
- Cd46 (CD46 antigen, complement regulatory protein): marker via orthology, IEA based on CD46 (Hsa)
- Cdc14b: marker via orthology, IEA based on CDC14B (Hsa)
- Cdh1: implicated via orthology, IEA based on CDH1 (Hsa)
- Cdk2: implicated via orthology, IEA based on CDK2 (Hsa)
- Cdk4: marker via orthology, IEA based on CDK4 (Hsa)
- Cdkn1b: marker via orthology, IEA based on CDKN1B (Hsa)
- Cdkn2a: implicated via orthology, IEA based on CDKN2A (Hsa), Cdkn2a (Rno)
- Cdkn2b (cyclin dependent kinase inhibitor 2B): implicated via orthology, IEA based on CDKN2A (Hsa), Cdkn2b (Rno)
- Comt: implicated via orthology, IEA based on COMT (Hsa)
- Crp: marker via orthology, IEA based on CRP (Hsa)
- Csf1r (colony stimulating factor 1 receptor): implicated via orthology, IEA based on CSF1R (Hsa)
- Ctla4: implicated via orthology, IEA based on CTLA4 (Hsa)
- Ctnna1: marker via orthology, IEA based on CTNNA1 (Hsa)
- Ctnnb1: marker via orthology, IEA based on CTNNB1 (Hsa)
- Cyp1a1: marker via orthology, IEA based on CYP1A1 (Hsa), Cyp1a1 (Rno) | implicated via orthology, IEA based on CYP1A1 (Hsa)
- Dll4: marker via orthology, IEA based on DLL4 (Hsa)
- Egfr (epidermal growth factor receptor): marker via orthology, IEA based on EGFR (Hsa)
- Egln1: implicated via orthology, IEA based on EGLN1 (Hsa)
- Egln2: implicated via orthology, IEA based on EGLN2 (Hsa)
- Egln3: implicated via orthology, IEA based on EGLN3 (Hsa)
- Epas1: marker via orthology, IEA based on Epas1 (Rno)
- Erbb2: marker via orthology, IEA based on ERBB2 (Hsa)
- Erbb4: marker via orthology, IEA based on ERBB4 (Hsa)
- Fas: implicated via orthology, IEA based on FAS (Hsa)
- Fgf2: marker via orthology, IEA based on FGF2 (Hsa)
- Fgfr1: marker via orthology, IEA based on FGFR1 (Hsa)
- Fhit: marker via orthology, IEA based on FHIT (Hsa)
- Flcn: implicated via orthology, IEA based on FLCN (Hsa), Flcn (Rno)
- Flt1: marker via orthology, IEA based on FLT1 (Hsa)
- Fn1: marker via orthology, IEA based on FN1 (Hsa)
- Frs2: marker via orthology, IEA based on FRS2 (Hsa)
- Fto: implicated via orthology, IEA based on FTO (Hsa)
- Ghrh: implicated via orthology, IEA based on GHRH (Hsa)
- Gsr: marker via orthology, IEA based on GSR (Hsa)
- Gstm1: implicated via orthology, IEA based on GSTM1 (Hsa)
- Gstm2: implicated via orthology, IEA based on GSTM1 (Hsa)
- Gstm3: implicated via orthology, IEA based on GSTM1 (Hsa)
- Gstm6: implicated via orthology, IEA based on GSTM1 (Hsa)
- Gstp1 (glutathione S-transferase, pi 1): marker via orthology, IEA based on GSTP1 (Hsa)
- Gstp2 (glutathione S-transferase, pi 2): marker via orthology, IEA based on GSTP1 (Hsa)
- Gstp3: marker via orthology, IEA based on GSTP1 (Hsa)
- Gstt1: implicated via orthology, IEA based on GSTT1 (Hsa)
- H2-Eb1: implicated via orthology, IEA based on HLA-DRB1 (Hsa)
- H2-Eb2: implicated via orthology, IEA based on HLA-DRB1 (Hsa)
- Havcr1: marker via orthology, IEA based on HAVCR1 (Hsa)
- Havcr2: implicated via orthology, IEA based on HAVCR2 (Hsa)
- Hif1a: marker via orthology, IEA based on HIF1A (Hsa)
- Hnf1a: implicated via orthology, IEA based on HNF1A (Hsa)
- Hnf1b: implicated via orthology, IEA based on HNF1B (Hsa)
- Hoxb13: implicated via orthology, IEA based on HOXB13 (Hsa)
- Igf1r: marker via orthology, IEA based on Igf1r (Rno)
- Igfbp3: marker via orthology, IEA based on IGFBP3 (Hsa)
- Igfbp7: marker via orthology, IEA based on Igfbp7 (Rno)
- Il1rn: implicated via orthology, IEA based on IL1RN (Hsa)
- Il2: implicated via orthology, IEA based on IL2 (Hsa)
- Il4ra: implicated via orthology, IEA based on IL4R (Hsa)
- Insr: marker via orthology, IEA based on INSR (Hsa)
- Jun: marker via orthology, IEA based on JUN (Hsa)
- Jup: implicated via orthology, IEA based on JUP (Hsa)
- Kank1: marker via orthology, IEA based on KANK1 (Hsa)
- Kcnh1: marker via orthology, IEA based on KCNH1 (Hsa)
- Kdm4c: implicated via orthology, IEA based on KDM4C (Hsa)
- Kdm6a: marker via orthology, IEA based on KDM6A (Hsa)
- Kdm6b: marker via orthology, IEA based on KDM6B (Hsa)
- Kit: implicated via orthology, IEA based on KIT (Hsa)
- Klk6: marker via orthology, IEA based on KLK6 (Hsa)
- Kras: marker via orthology, IEA based on KRAS (Hsa)
- Lep: marker via orthology, IEA based on LEP (Hsa)
- Lnpep: marker via orthology, IEA based on LNPEP (Hsa)
- Ltf (lactotransferrin): implicated via orthology, IEA based on LTF (Hsa)
- Manf: implicated via orthology, IEA based on MANF (Hsa)
- Map2k1: implicated via orthology, IEA based on MAP2K1 (Hsa)
- Mapk1: implicated via orthology, IEA based on MAPK1 (Hsa)
- Met (met proto-oncogene, receptor tyrosine kinase): implicated via orthology, IEA based on MET (Hsa)
- Mgp: marker via orthology, IEA based on MGP (Hsa)
- Mir31: marker via orthology, IEA based on MIR31 (Hsa)
- Mlh1: marker via orthology, IEA based on MLH1 (Hsa)
- Mmp1a: implicated via orthology, IEA based on MMP1 (Hsa)
- Mmp1b: implicated via orthology, IEA based on MMP1 (Hsa)
- Mmp2: marker via orthology, IEA based on MMP2 (Hsa)
- Mmp3 (matrix metallopeptidase 3): implicated via orthology, IEA based on MMP3 (Hsa)
- Mmp9: marker via orthology, IEA based on MMP9 (Hsa)
- Mok: marker via orthology, IEA based on MOK (Hsa)
- Msh2: marker via orthology, IEA based on MSH2 (Hsa)
- Mthfr: implicated via orthology, IEA based on MTHFR (Hsa)
- Mtor: marker via orthology, IEA based on MTOR (Hsa)
- Muc1: marker via orthology, IEA based on MUC1 (Hsa)
- Myc (Myc proto-oncogene, bHLH transcription factor): marker via orthology, IEA based on MYC (Hsa), Myc (Rno)
- Nf2: implicated, TAS (Nf2<tm2Gth>) PMID:19487675
- Nme1: marker via orthology, IEA based on NME1 (Hsa)
- Nnmt: marker via orthology, IEA based on NNMT (Hsa)
- Nr3c1 (nuclear receptor subfamily 3, group C, member 1): marker via orthology, IEA based on NR3C1 (Hsa) | implicated via orthology, IEA based on NR3C1 (Hsa)
- Nrp1: marker via orthology, IEA based on NRP1 (Hsa)
- Ogg1: marker via orthology, IEA based on Ogg1 (Rno) | implicated via orthology, IEA based on OGG1 (Hsa)
- Pak1 (p21 (RAC1) activated kinase 1): marker via orthology, IEA based on PAK1 (Hsa)
- Pbrm1 (polybromo 1): implicated via orthology, IEA based on PBRM1 (Hsa)
- Pcna: marker via orthology, IEA based on PCNA (Hsa)
- Pdcd1: marker via orthology, IEA based on PDCD1 (Hsa)
- Pdgfra: marker via orthology, IEA based on PDGFRA (Hsa)
- Pdgfrb (platelet derived growth factor receptor, beta polypeptide): implicated via orthology, IEA based on PDGFRB (Hsa)
- Pdpn: marker via orthology, IEA based on PDPN (Hsa)
- Pfas: marker via orthology, IEA based on PFAS (Hsa)
- Pgf: marker via orthology, IEA based on PGF (Hsa)
- Pik3r1: marker via orthology, IEA based on PIK3R1 (Hsa)
- Plau: marker via orthology, IEA based on PLAU (Hsa)
- Pld2: marker via orthology, IEA based on PLD2 (Hsa)
- Pmepa1: marker via orthology, IEA based on PMEPA1 (Hsa)
- Ppat: marker via orthology, IEA based on Ppat (Rno)
- Psmb9: implicated via orthology, IEA based on PSMB9 (Hsa)
- Pten: marker via orthology, IEA based on PTEN (Hsa); IEA based on PTEN (Hsa), Pten (Rno)
- Ptgs1: marker via orthology, IEA based on Ptgs1 (Rno)
- Ptgs2: marker via orthology, IEA based on Ptgs2 (Rno); IEA based on PTGS2 (Hsa)
- Rassf1: implicated via orthology, IEA based on RASSF1 (Hsa)
- Rb1 (RB transcriptional corepressor 1): marker via orthology, IEA based on RB1 (Hsa)
- Rela: marker via orthology, IEA based on RELA (Hsa)
- Rnf139: implicated via orthology, IEA based on RNF139 (Hsa)
- Sfrp1: marker via orthology, IEA based on SFRP1 (Hsa)
- Skp2: marker via orthology, IEA based on SKP2 (Hsa)
- Slc49a4: implicated via orthology, IEA based on SLC49A4 (Hsa)
- Smad2: marker via orthology, IEA based on SMAD2 (Hsa)
- Smad4: marker via orthology, IEA based on SMAD4 (Hsa)
- Smarcc1: marker via orthology, IEA based on SMARCC1 (Hsa)
- Sparc: marker via orthology, IEA based on SPARC (Hsa)
- Spink1: marker via orthology, IEA based on SPINK1 (Hsa)
- St14: marker via orthology, IEA based on ST14 (Hsa)
- Stat3: implicated via orthology, IEA based on STAT3 (Hsa) | marker via orthology, IEA based on STAT3 (Hsa)
- Tert: marker via orthology, IEA based on TERT (Hsa)
- Tfe3: implicated via orthology, IEA based on TFE3 (Hsa)
- Tfrc: marker via orthology, IEA based on TFRC (Hsa)
- Tgfb1: implicated via orthology, IEA based on TGFB1 (Hsa) | marker via orthology, IEA based on TGFB1 (Hsa)
- Thra: implicated via orthology, IEA based on THRA (Hsa)
- Thrb: implicated via orthology, IEA based on THRB (Hsa)
- Timd2 (T cell immunoglobulin and mucin domain containing 2): marker via orthology, IEA based on HAVCR1 (Hsa)
- Timd5: marker via orthology, IEA based on HAVCR1 (Hsa)
- Timd6 (T cell immunoglobulin and mucin domain containing 6): marker via orthology, IEA based on HAVCR1 (Hsa)
- Timp1: marker via orthology, IEA based on TIMP1 (Hsa)
- Timp2 (tissue inhibitor of metalloproteinase 2): marker via orthology, IEA based on TIMP2 (Hsa)
- Timp3: marker via orthology, IEA based on TIMP3 (Hsa)
- Timp4: marker via orthology, IEA based on TIMP4 (Hsa)
- Tlr9: marker via orthology, IEA based on TLR9 (Hsa)
- Tnf: implicated via orthology, IEA based on TNF (Hsa)
- Tnfrsf10b: marker via orthology, IEA based on TNFRSF10A (Hsa)
- Tnfrsf1a: marker via orthology, IEA based on TNFRSF1A (Hsa)
- Tnfrsf1b: marker via orthology, IEA based on TNFRSF1B (Hsa)
- Trp53: marker via orthology, IEA based on TP53 (Hsa)
- Trp73: implicated via orthology, IEA based on TP73 (Hsa)
- Tsc2: implicated via orthology, IEA based on Tsc2 (Rno)
- Txnip: implicated via orthology, IEA based on Txnip (Rno)
- Tymp (thymidine phosphorylase): marker via orthology, IEA based on TYMP (Hsa)
- Vegfa: marker via orthology, IEA based on VEGFA (Hsa)
- Vegfc: marker via orthology, IEA based on VEGFC (Hsa)
- Vhl: implicated via orthology, IEA based on VHL (Hsa)
- Vwf: marker via orthology, IEA based on VWF (Hsa)
- Wif1: implicated via orthology, IEA based on WIF1 (Hsa)
- Wnt11: marker via orthology, IEA based on WNT11 (Hsa)
- Xiap: marker via orthology, IEA based on XIAP (Hsa)
- Xrcc1: implicated via orthology, IEA based on XRCC1 (Hsa)

Further genes annotated to more specific terms (33):
Ackr3, Ager, Atp5pb, Atp5po, Bax, Cxcl12, Cxcr1, Cxcr4, Ddr1, Eng, Ep300, F2, Gata1, Gata2, Iscu, Kat8, Map3k8, Mir210, Mmp12, Pak4, Pak6, Pdgfb, Pml, Ppbp, Prcc,
Setd2, Smarcb1, Srsf1, Srsf2, Srsf4, Srsf5, Srsf6, Srsf7

Disease: renal cell carcinoma
A renal carcinoma that has material basis in the lining of the proximal convoluted renal tubule of the kidney.
Identifier: DOID:4450
Synonyms: adenocarcinoma of kidney; chromophil renal cell carcinoma; Grawitz tumor; hypernephroid carcinoma; hypernephroid carcinomas; hypernephroma
Parent terms: is a adenocarcinoma; is a renal carcinoma
Child terms with annotated genes: hereditary renal cell carcinoma (1); papillary renal cell carcinoma (4); clear cell renal cell carcinoma (43); chromophobe renal cell carcinoma (1)
